lacrimoauriculodentodigital syndrome 2
Xenopus laevis, Alliance of Genome Resources disease annotations

A LADD syndrome that has material basis in heterozygous mutation in the tyrosine kinase domain of the FGFR3 gene on chromosome 4p16 and that is mainly affecting lacrimal glands and ducts, salivary glands and ducts, ears, teeth, and distal limb segments.

Identifier: DOID:0081371
Synonyms: Lacrimo-auriculo-dento-digital syndrome 2; LADD2; LADD Syndrome 2
Parent terms: is a autosomal dominant disease; is a LADD syndrome
Evidence codes: IEA electronic annotation

Associated genes (2):
- fgfr3.L (fibroblast growth factor receptor 3 (achondroplasia, thanatophoric dwarfism) L homeolog): implicated via orthology, IEA based on FGFR3 (Hsa)
- fgfr3.S (fibroblast growth factor receptor 3 (achondroplasia, thanatophoric dwarfism) S homeolog): implicated via orthology, IEA based on FGFR3 (Hsa)
